Organism: Homo sapiens
Source: miEAA, NPInter precursor

microRNAs (3):
- hsa-mir-107
- hsa-mir-6807
- hsa-mir-6838

microRNA set: RGS19
